tight junction organization
Mus musculus, Gene Ontology annotations

A process that is carried out at the cellular level which results in the assembly, arrangement of constituent parts, or disassembly of a tight junction. A tight junction seals cells together in an epithelium in a way that prevents even small molecules from leaking from one side of the sheet to the other.

Identifier: GO:0120193
Synonyms: occluding cell junction organization; occluding junction organization
Parent terms: is a cell-cell junction organization
Child terms with annotated genes: tight junction assembly (44)
Aspect: biological process
Evidence codes: IBA biological aspect of ancestor; IDA direct assay; IEA electronic annotation; IMP mutant phenotype

Genes annotated directly (9):
- Cldn18 (claudin 18): involved in, IMP PMID:24588076
- Cldn19 (claudin 19): acts upstream of or within, IMP PMID:15883201 | involved in, IBA
- Cldn23 (claudin 23): acts upstream of or within, IMP (occurs in epithelial cell) PMID:37798277
- Cldn9 (claudin 9): acts upstream of or within, IDA PMID:17130295
- Crb3 (crumbs family member 3): involved in, IEA
- Ext1 (exostosin glycosyltransferase 1): acts upstream of or within, IMP (part of cell-cell adhesion) PMID:26024086
- Ocln (occludin): involved in, IMP PMID:30734065
- Plec (plectin): involved in, IMP (part of regulation of vascular permeability; occurs in endothelial cell) PMID:26519478
- Svep1 (sushi, von Willebrand factor type A, EGF and pentraxin domain containing 1): acts upstream of or within, IMP PMID:28179432

Further genes annotated to more specific terms (41):
Actg1 Actn4 Afdn Arl2 Cdh1 Cdh5 Cgn Cldn1 Cldn11 Cldn3 Cldn5 Cldn6 Dlg1 Dsg3 Ect2 Ephb2 Esam Frmpd2 Grhl2 Ildr1 Itgb1 Lsr Marveld2 Marveld3 Micall2
Mpdz Mpp7 Ocel1 Pak2 Pard3 Patj Pdcd6ip Pecam1 Pof1b Rab13 Ramp2 Slc32a1 Slc39a9 Srf Tbcd Wnt11
